Shewanella piezotolerans WP3: curated Gene Ontology annotations
Source: UniProt-GOA
Evidence codes: EXP inferred from experiment; ISS sequence or structural similarity

cellular response to iron ion (biological process, GO:0071281)
- swp_3277 (Decaheme cytochrome c): involved in, EXP PMID:24124499
- napD (Chaperone NapD): involved in, EXP PMID:24124499

glycerol metabolic process (biological process, GO:0006071)
- glpK (Glycerol kinase): involved in, ISS

negative regulation of DNA-templated transcription (biological process, GO:0045892)
- fur (Ferric uptake regulation protein): involved in, EXP PMID:24124499

glycerol kinase activity (molecular function, GO:0004370)
- glpK: enables, ISS

protein homodimerization activity (molecular function, GO:0042803)
- hemF (Oxygen-dependent coproporphyrinogen-III oxidase): enables, ISS

transaldolase activity (molecular function, GO:0004801)
- tal (Transaldolase): enables, ISS
